SYF2 (Homo sapiens): relations recorded in curated interaction databases

SYF2 interacts with APP (BioGRID) [PMID 21832049]; AQR (IntAct/BioGRID) [PMID 28502770, 28514442, 33961781]; ARGLU1 (IntAct) [PMID 30698747]; ARMC7 (IntAct/BioGRID) [PMID 32296183]; ATG16L1 (BioGRID) [PMID 30196744]; BCAS2 (IntAct/BioGRID) [PMID 28502770, 28514442, 33961781]; BTBD1 (IntAct/BioGRID) [PMID 28514442, 33961781]; BUD31 (IntAct/BioGRID) [PMID 28502770, 28514442, 33961781]; CASC3 (IntAct) [PMID 28502770]; CASP3 (BIND) [PMID 16179924]; CASP6 (BIND) [PMID 16179924]; CASP8 (BIND) [PMID 16179924]; CCDC12 (IntAct/BioGRID) [PMID 28514442, 33961781]; CCNDBP1 (IntAct/BioGRID) [PMID 16951160, 25416956]; CDC40 (IntAct/BioGRID) [PMID 28502770, 28514442, 33961781]; CDC5L (IntAct/BioGRID) [PMID 28502770, 28514442, 29395067, 33961781]; CPSF6 (BioGRID) [PMID 35271311]; CRNKL1 (IntAct/BioGRID) [PMID 28502770, 28514442, 33961781]; CTSD (BIND) [PMID 16179924]; CWC15 (IntAct/BioGRID) [PMID 28502770, 33961781]; CWC22 (IntAct) [PMID 28502770]; CWF19L1 (IntAct/BioGRID) [PMID 28514442, 33961781]; CWF19L2 (IntAct/BioGRID) [PMID 28514442, 33961781]; DHX35 (IntAct/BioGRID) [PMID 28514442, 33961781]; DHX8 (IntAct/BioGRID) [PMID 28502770, 28514442, 33961781].
SYF2 interacts with DNAJC17 (BioGRID) [PMID 33961781]; DOT1L (BioGRID) [PMID 35850772]; DVL3 (IntAct/BioGRID) [PMID 28514442, 33961781]; EFTUD2 (IntAct/BioGRID) [PMID 28502770, 33961781]; EIF4A3 (IntAct) [PMID 28502770]; ELAVL2 (IntAct/BioGRID) [PMID 28514442, 33961781]; ESS2 (IntAct/BioGRID) [PMID 28514442, 33961781]; GCFC2 (IntAct/BioGRID) [PMID 28514442, 33961781]; GPATCH1 (IntAct/BioGRID) [PMID 28514442, 33961781]; H4C1 (BioGRID) [PMID 30804502]; H4C11 (BioGRID) [PMID 30804502]; H4C12 (BioGRID) [PMID 30804502]; H4C13 (BioGRID) [PMID 30804502]; H4C14 (BioGRID) [PMID 30804502]; H4C15 (BioGRID) [PMID 30804502]; H4C16 (BioGRID) [PMID 30804502]; H4C2 (BioGRID) [PMID 30804502]; H4C3 (BioGRID) [PMID 30804502]; H4C4 (BioGRID) [PMID 30804502]; H4C5 (BioGRID) [PMID 30804502]; H4C6 (BioGRID) [PMID 30804502]; H4C8 (BioGRID) [PMID 30804502]; H4C9 (BioGRID) [PMID 30804502]; HNF4A (BIND) [PMID 14988562]; HNRNPC (BioGRID) [PMID 33961781].
SYF2 interacts with ISY1 (IntAct/BioGRID) [PMID 28514442, 33961781]; MAGOHB (IntAct) [PMID 28502770]; MCM3 (BioGRID) [PMID 16951160]; MEN1 (BioGRID) [PMID 35850772]; MLH1 (IntAct/BioGRID) [PMID 32296183]; MYC (BioGRID) [PMID 35013218]; MYCN (BioGRID) [PMID 35013218]; NANOG (BioGRID) [PMID 26687479]; NKAPD1 (IntAct/BioGRID) [PMID 28514442, 33961781]; ODF2 (IntAct) [PMID 35709258]; PLRG1 (IntAct/BioGRID) [PMID 28502770, 28514442, 33961781]; POU5F1 (BioGRID) [PMID 26687479]; PPIE (IntAct/BioGRID) [PMID 26186194, 28514442, 33961781]; PPIL1 (IntAct/BioGRID) [PMID 28502770, 33961781]; PRKRIP1 (IntAct) [PMID 28502770]; PRPF19 (IntAct/BioGRID) [PMID 28502770, 28514442, 33961781]; PRPF8 (IntAct) [PMID 28502770]; RBM22 (IntAct/BioGRID) [PMID 28502770, 28514442, 33961781]; RBM8A (IntAct) [PMID 28502770]; RNPS1 (BioGRID) [PMID 33961781]; SLU7 (IntAct) [PMID 28502770]; SNIP1 (BioGRID) [PMID 30404004]; SNRNP200 (IntAct) [PMID 28502770]; SNRNP40 (IntAct/BioGRID) [PMID 28502770, 33961781]; SNRPA (BioGRID) [PMID 35271311].
SYF2 interacts with SNRPA1 (IntAct/BioGRID) [PMID 26186194, 28502770, 28514442, 33961781]; SNRPB (IntAct/BioGRID) [PMID 28502770, 35271311]; SNRPB2 (IntAct) [PMID 28502770]; SNRPD1 (IntAct) [PMID 28502770]; SNRPD2 (IntAct) [PMID 28502770]; SNRPD3 (IntAct) [PMID 28502770]; SNRPE (IntAct/BioGRID) [PMID 28502770, 28514442, 33961781]; SNRPF (IntAct/BioGRID) [PMID 28502770, 35271311]; SNRPG (IntAct/BioGRID) [PMID 28502770, 28514442, 33961781]; SNRPGP15 (IntAct) [PMID 28514442]; SNRPN (IntAct/BioGRID) [PMID 28514442, 33961781]; SNW1 (IntAct/BioGRID) [PMID 26344197, 28502770, 28514442, 33961781]; SRRM2 (IntAct) [PMID 28502770]; TMEM192 (BioGRID) [PMID 33545068]; TRA2A (IntAct/BioGRID) [PMID 28514442]; TSSC4 (IntAct/BioGRID) [PMID 26186194, 28514442, 33961781]; UBE2O (BioGRID) [PMID 36273042]; USB1 (IntAct/BioGRID) [PMID 26186194, 28514442]; VCP (IntAct/BioGRID) [PMID 26496610]; WDR83 (IntAct/BioGRID) [PMID 26186194, 28514442, 33961781]; XAB2 (IntAct/BioGRID) [PMID 28502770, 28514442, 33961781]; YJU2 (IntAct/BioGRID) [PMID 26186194, 28514442, 33961781]; YJU2B (BioGRID) [PMID 33961781]; ZC3H18 (IntAct/BioGRID) [PMID 28514442, 29298432, 33961781]; ZCCHC10 (BioGRID) [PMID 33961781].
SYF2 interacts with ZRANB1 (BioGRID) [PMID 35944360].
SYF2 is in a complex with ACIN1 (CORUM) [PMID 12226669]; ALYREF (CORUM) [PMID 11991638, 12226669]; AQR (CORUM) [PMID 11991638, 12226669]; BCAS2 (CORUM) [PMID 12226669]; BUD13 (CORUM) [PMID 12226669]; BUD31 (CORUM) [PMID 12226669]; CACTIN (CORUM) [PMID 11991638, 12226669]; CD2BP2 (CORUM) [PMID 12226669]; CDC40 (CORUM) [PMID 11991638, 12226669]; CDC5L (CORUM) [PMID 11991638, 12226669]; CDK12 (CORUM) [PMID 12226669]; CFAP20 (CORUM) [PMID 12226669]; CIRBP (CORUM) [PMID 12226669]; CPSF6 (CORUM) [PMID 12226669]; CRNKL1 (CORUM) [PMID 11991638, 12226669]; CTNNBL1 (CORUM) [PMID 12226669]; CWC15 (CORUM) [PMID 11991638, 12226669]; CWC22 (CORUM) [PMID 11991638, 12226669]; CWC27 (CORUM) [PMID 11991638]; DDX17 (CORUM) [PMID 12226669]; DDX23 (CORUM) [PMID 11991638, 12226669]; DDX39B (CORUM) [PMID 12226669]; DDX3X (CORUM) [PMID 12226669]; DDX41 (CORUM) [PMID 11991638, 12226669]; DDX46 (CORUM) [PMID 12226669].
SYF2 is in a complex with DDX5 (CORUM) [PMID 11991638, 12226669]; DHX15 (CORUM) [PMID 12226669]; DHX16 (CORUM) [PMID 12226669]; DHX35 (CORUM) [PMID 11991638]; DHX38 (CORUM) [PMID 11991638, 12226669]; DHX8 (CORUM) [PMID 11991638, 12226669]; DHX9 (CORUM) [PMID 12226669]; DNAJC8 (CORUM) [PMID 12226669]; EFTUD2 (CORUM) [PMID 11991638, 12226669]; EIF4A3 (CORUM) [PMID 11991638, 12226669]; ESS2 (CORUM) [PMID 11991638, 12226669]; FRG1 (CORUM) [PMID 11991638]; GPATCH1 (CORUM) [PMID 11991638]; HNRNPA1 (CORUM) [PMID 11991638]; HNRNPA2B1 (CORUM) [PMID 11991638]; HNRNPA3 (CORUM) [PMID 11991638]; HNRNPC (CORUM) [PMID 11991638]; HNRNPF (CORUM) [PMID 11991638]; HNRNPH1 (CORUM) [PMID 11991638]; HNRNPK (CORUM) [PMID 11991638]; HNRNPM (CORUM) [PMID 11991638]; HNRNPR (CORUM) [PMID 11991638]; HNRNPU (CORUM) [PMID 11991638]; HTATSF1 (CORUM) [PMID 12226669]; IGF2BP3 (CORUM) [PMID 12226669].
SYF2 is in a complex with IK (CORUM) [PMID 12226669]; ISY1 (CORUM) [PMID 11991638, 12226669]; LSM2 (CORUM) [PMID 11991638, 12226669]; LSM3 (CORUM) [PMID 11991638, 12226669]; LSM4 (CORUM) [PMID 12226669]; LSM6 (CORUM) [PMID 12226669]; LSM7 (CORUM) [PMID 12226669]; LUC7L3 (CORUM) [PMID 12226669]; MAGOH (CORUM) [PMID 11991638, 12226669]; MFAP1 (CORUM) [PMID 12226669]; MOV10 (CORUM) [PMID 12226669]; MTREX (CORUM) [PMID 11991638, 12226669]; NCBP1 (CORUM) [PMID 12226669]; NCBP2 (CORUM) [PMID 12226669]; NUDT21 (CORUM) [PMID 12226669]; PABPC1 (CORUM) [PMID 11991638, 12226669]; PAXBP1 (CORUM) [PMID 12226669]; PLRG1 (CORUM) [PMID 11991638, 12226669]; PNN (CORUM) [PMID 11991638]; PPIE (CORUM) [PMID 11991638, 12226669]; PPIH (CORUM) [PMID 12226669]; PPIL1 (CORUM) [PMID 11991638, 12226669]; PPIL2 (CORUM) [PMID 12226669]; PPIL3 (CORUM) [PMID 11991638, 12226669]; PPM1G (CORUM) [PMID 12226669].
SYF2 is in a complex with PPWD1 (CORUM) [PMID 11991638, 12226669]; PRP4K (CORUM) [PMID 11991638, 12226669]; PRPF18 (CORUM) [PMID 12226669]; PRPF19 (CORUM) [PMID 11991638, 12226669]; PRPF3 (CORUM) [PMID 12226669]; PRPF31 (CORUM) [PMID 12226669]; PRPF4 (CORUM) [PMID 12226669]; PRPF40A (CORUM) [PMID 12226669]; PRPF6 (CORUM) [PMID 11991638, 12226669]; PRPF8 (CORUM) [PMID 11991638, 12226669]; PUF60 (CORUM) [PMID 12226669]; RALY (CORUM) [PMID 11991638]; RBM15 (CORUM) [PMID 12226669]; RBM17 (CORUM) [PMID 12226669]; RBM22 (CORUM) [PMID 11991638, 12226669]; RBM25 (CORUM) [PMID 12226669]; RBM39 (CORUM) [PMID 12226669]; RBM8A (CORUM) [PMID 11991638, 12226669]; RBMX (CORUM) [PMID 11991638]; RNPS1 (CORUM) [PMID 12226669]; SART1 (CORUM) [PMID 11991638, 12226669]; SF1 (CORUM) [PMID 12226669]; SF3A1 (CORUM) [PMID 11991638, 12226669]; SF3A2 (CORUM) [PMID 11991638, 12226669]; SF3A3 (CORUM) [PMID 11991638, 12226669].
SYF2 is in a complex with SF3B1 (CORUM) [PMID 11991638, 12226669]; SF3B2 (CORUM) [PMID 11991638, 12226669]; SF3B3 (CORUM) [PMID 11991638, 12226669]; SF3B4 (CORUM) [PMID 12226669]; SF3B6 (CORUM) [PMID 12226669]; SLU7 (CORUM) [PMID 11991638, 12226669]; SMNDC1 (CORUM) [PMID 12226669]; SMU1 (CORUM) [PMID 12226669]; SNRNP200 (CORUM) [PMID 11991638, 12226669]; SNRNP27 (CORUM) [PMID 12226669]; SNRNP40 (CORUM) [PMID 11991638, 12226669]; SNRNP70 (CORUM) [PMID 12226669]; SNRPA (CORUM) [PMID 12226669]; SNRPA1 (CORUM) [PMID 11991638, 12226669]; SNRPB (CORUM) [PMID 11991638, 12226669]; SNRPB2 (CORUM) [PMID 11991638, 12226669]; SNRPC (CORUM) [PMID 12226669]; SNRPD1 (CORUM) [PMID 11991638, 12226669]; SNRPD2 (CORUM) [PMID 11991638, 12226669]; SNRPD3 (CORUM) [PMID 11991638, 12226669]; SNRPE (CORUM) [PMID 11991638, 12226669]; SNRPF (CORUM) [PMID 11991638, 12226669]; SNRPG (CORUM) [PMID 11991638, 12226669]; SNU13 (CORUM) [PMID 12226669]; SNW1 (CORUM) [PMID 11991638, 12226669].
SYF2 is in a complex with SPEN (CORUM) [PMID 12226669]; SRRM1 (CORUM) [PMID 11991638, 12226669]; SRRM2 (CORUM) [PMID 11991638, 12226669]; SRRT (CORUM) [PMID 12226669]; SRSF1 (CORUM) [PMID 11991638, 12226669]; SRSF11 (CORUM) [PMID 12226669]; SRSF2 (CORUM) [PMID 12226669]; SRSF3 (CORUM) [PMID 12226669]; SRSF4 (CORUM) [PMID 12226669]; SRSF5 (CORUM) [PMID 12226669]; SRSF6 (CORUM) [PMID 12226669]; SRSF7 (CORUM) [PMID 12226669]; SRSF9 (CORUM) [PMID 12226669]; SYNCRIP (CORUM) [PMID 11991638]; TCERG1 (CORUM) [PMID 12226669]; TFIP11 (CORUM) [PMID 11991638, 12226669]; THOC1 (CORUM) [PMID 12226669]; THOC2 (CORUM) [PMID 12226669]; THOC3 (CORUM) [PMID 12226669]; THOC5 (CORUM) [PMID 12226669]; THOC6 (CORUM) [PMID 12226669]; THOC7 (CORUM) [PMID 12226669]; TRA2B (CORUM) [PMID 12226669]; TRIR (CORUM) [PMID 12226669]; TXNL4A (CORUM) [PMID 12226669].
SYF2 is in a complex with U2AF1 (CORUM) [PMID 11991638, 12226669]; U2AF2 (CORUM) [PMID 12226669]; U2SURP (CORUM) [PMID 12226669]; USP39 (CORUM) [PMID 12226669]; VIRMA (CORUM) [PMID 12226669]; WBP11 (CORUM) [PMID 12226669]; WDR83 (CORUM) [PMID 11991638]; WTAP (CORUM) [PMID 12226669]; XAB2 (CORUM) [PMID 11991638, 12226669]; ZCCHC8 (CORUM) [PMID 11991638]; ZNF207 (CORUM) [PMID 12226669].